Organism: Drosophila melanogaster
Source: FlyEnrichr library GO Molecular Function 2018
Set type: genes annotated to a Gene Ontology molecular function

Genes (16):
CG18809, CG6171, Cpsf73, Dis3, mre11, Nbr, PolG1, PolQ, Rad1, rad50, Rad9, Rai1, Rat1, Rrp1, tos, WRNexo

Gene list: exonuclease activity (GO:0004527)
